# heme biosynthetic process

Organism: Nakaseomyces glabratus CBS 138
Source: Gene Ontology annotations
Aspect: biological process
Evidence codes: IEA electronic annotation

The chemical reactions and pathways resulting in the formation of heme, any compound of iron complexed in a porphyrin (tetrapyrrole) ring, from less complex precursors.

Genes annotated directly (1):
- CAGL0F03685g: acts upstream of or within, IEA

Identifier: GO:0006783
Synonyms: haem biosynthesis; haem biosynthetic process; heme anabolism; heme biosynthesis; heme formation; heme synthesis
Parent terms: is a porphyrin-containing compound biosynthetic process; is a heme metabolic process; is a pigment biosynthetic process
